Disease: complex cortical dysplasia with other brain malformations 14A
Species: Homo sapiens
Database: Rat Genome Database disease ontology annotations
Description: A complex cortical dysplasia with other brain malformations that is characterized by a global developmental delay with impaired intellectual development, motor delay, poor speech development, and early-onset seizures, often focal or atypical absence and that has material basis in homozygous mutation in the ADGRG1 gene on chromosome 16q21.
Identifier: DOID:0080922
Synonyms: BFPP; bilateral frontoparietal polymicrogyria; CDCBM14A; cerebellar ataxia with neuronal migration defect; complex cortical dysplasia with other brain malformations 14A, (bilateral frontoparietal)
Parent terms: is a autosomal recessive disease; is a polymicrogyria; is a complex cortical dysplasia with other brain malformations
Evidence codes: EXP inferred from experiment; IAGP association of genotype and phenotype

Genes annotated directly (2):
- ADGRG1 (adhesion G protein-coupled receptor G1): EXP from CTD; IAGP from ClinVar; IAGP from OMIM; 9 more
- DENND5A (DENN domain containing 5A): IAGP from ClinVar PMID:25741868
